# ZNF428 (zinc finger protein 428)

Organism: Homo sapiens
Source: ChEA3 tissue library, urinary
Content: genes co-expressed with the factor in samples of this tissue

Co-expressed genes (300):
MVB12A TSSC4 NUDT16L1 TRIR MCRIP1 EIF3G NT5C TBCB ALKBH7 SCAND1 NAA38 RPS15 CUTA RNASEH2C DDAH2 MRPL43 PTRHD1 DUT SIVA1 RPS28 RPLP1 TMEM160 NDUFA11 VPS28 SDR39U1
RBM42 NDUFB11 METTL26 FUZ NDUFS6 ANAPC11 TCEA2 TRMT112 WDR18 TIMM13 USF2 SELENOH SSBP4 FAU IRF2BP1 ZNF580 HIGD2A LSM7 WDR83OS PAFAH1B3 FIBP PMF1 NDUFAF3 HOXD11 ZNF579
ATP5MC2 TSEN34 RING1 MRPS26 HSPBP1 BEX3 FLYWCH2 STX10 MZT2B CUEDC2 POLR2I RPS14 MTG1 R3HCC1 GADD45GIP1 UBXN1 NOSIP FIZ1 POMC ZNF358 MRPS21 SF3B5 AIP C1QTNF12 SAMD11
CCDC106 ZNF511 ANTKMT ITPA TBCA RFNG PIAS4 PTMS ELP5 RBM4 SPSB3 UBE2J2 GNL1 PGLS NME3 AURKAIP1 ECSIT POLR2J RTL8C C1QTNF4 TMEM121 MAP2K7 TMA7 NAT14 PAXX
CTB-50L17.10 RBM10 ABHD17A INTS15 MBD3 DGCR6L RPP21 RTL8A ZNF48 ZNF787 B3GALT6 RPS16 FAM171A2 CHLSN DCTN3 BRAT1 PIN4 EDF1 APBB1 RPL18 CAMTA1 RPL13A SMDT1 SMARCB1 TXN2
HNRNPA0 PQBP1 RFX1 ID3 RFXANK FBRSL1 CCDC12 H1-10 ATP5MJ TAF6L TBKBP1 HOXB2 RANGRF RAMP2 PIH1D1 LY6H POLR2E B3GAT3 RPS19 CLPP RPLP2 BACC1 UBL5 SERTAD1 PXMP2
ATP5MG POLR2F NTHL1 SAMD1 TPGS1 GPSM1 INAFM1 SERF2 RPL13 NUBP2 NFKBIL1 PRAF2 NDUFB8 ELOB EVA1B FAM89B EIF3K BTBD2 HOXA10 C19orf53 ARL3 SIX5 C1orf35 DNAL4 MACROH2A2
AP4M1 FBXL15 GPANK1 UQCR11 SSNA1 RPS26 ZCCHC3 NDUFB7 SVBP CCDC34 SEC61B CCDC102A RPL35A CITED1 RAB24 EMC6 MRPL28 ZNF503 RPL10A PAGR1 FBXO17 RPL18A PTOV1 SELENOK RAB11B
HES4 TMEM98 PALM NOP53 MRPL41 RHBDD3 SLC25A6 BEX2 MAMSTR LRP3 TMEM240 PLD3 SARS2 FKBP2 ERF SNU13 MIIP NDUFC2 SLC22A17 BAP1 C8orf89 RABAC1 MRPL18 RPS23 LRRC47
RPL13AP2 COPE SDHAF1 FASTK MAF1 COPS9 NDUFB10 CBX4 ATP5IF1 CDK11B DUSP8 NDUFC1 ECI1 CFDP1 MXD3 KPTN TSR3 DNPH1 CIAO2B HOXA5 HOXC4 HMG20B EGLN2 SNRPB2 TCEAL7
ATP5F1D BRD3 RPL15 GTPBP6 TIMM8B SRP14 PHPT1 PPP2R1A CCDC107 RPS27A CTXN1 NRTN UCK1 TERF2IP MRPL23 SDF2L1 ISYNA1 RBM22 LAMTOR4 MOSPD3 BEX1 RP11-983G14.3 SYF2 DYRK1B NR2F1
HOXC10 PRDX2 GPS1 NDUFA2 PCED1A MLLT1 PEMT DMAC1 MRPL11 BAD NDUFB6 CCS RAB34 SERF1A MDK HOXA11 RPS13 CCDC8 LIMD2 MRPS24 COMMD6 MED16 DDT ARMCX7P DUS3L
